CFPAC1_PANCREAS
Homo sapiens, Harmonizome dataset CCLE Cell Line Proteomics

Pancreatic Adenocarcinoma cell line (Cancer Cell Line Encyclopedia)

Link: https://depmap.org/portal/cell_line/CFPAC1_PANCREAS
Set type: cell line
Association: gene-cell line associations by differential expression of genes across cell lines
Measurement: protein expression by mass spectrometry

Genes (319):
MARVELD3, SIK3, NKTR, COX7A2, ENTPD5, SSBP4, NAP1L1, DOLK, PWP1, MCTS1, FBXL19, GPATCH11, ZNF335, SNRNP35, AURKAIP1, SMG5, HDAC8, FKBP14, MRPL14, WRAP73, C1orf174, RIC8A, FERMT2, PITX1, FLAD1,
RBMXL3, GTF2H3, TRIM36, ERCC1, AZI2, CTDSPL2, TMEM147, FAM171A2, CSPG4, ZBED4, UCHL1, PSMB6, CEP43, PRELID3B, CDT1, MAGEA2, AURKA, SFN, KCNK1, RTKN, RPS6KC1, RIPK2, NEO1, GSTZ1, OTUB1,
GATAD1, RCOR2, KAT6B, BBC3, PRDX1, RPS3, EPB41L4B, HDDC3, MAD1L1, ITPR2, TLN1, NDE1, ABCF1, TSC22D2, F5, CTSD, ANAPC4, KLC1, RYR1, APOBEC3D, SNRNP40, GCA, KIF18A, NFKBIB, CRTC1,
ABL1, RANBP2, DCD, SLC16A1, EIF3F, NUDT9, FBXW7, UBE2N, G6PC3, MAP4, TMEM267, TTC27, THADA, GOLGA2, NSD2, MRPL13, PTBP1, TXNDC17, SPRED1, TPPP, COL3A1, KDM6B, PSMB5, TCOF1, NUP214,
AKAP12, CPT1C, TRMT2A, ZNF362, RPE, CDC37, GYS1, VPS35, OXLD1, BAG1, ITGA2B, CHEK2, MACF1, MCAM, KIF1B, ORC1, F3, DOT1L, RAB11B, BCKDHB, MRPL1, EI24, RND3, EPB41L5, BRCA2,
TTC38, KLF3, RNF126, HMGB2, TOR2A, RPL9, RFXAP, REPS1, SYBU, AMH, ESAM, PTK2, NR2C1, GNAO1, PTPN3, ABCA1, ZC3H3, NUP37, EXTL3, TARDBP, RAB3C, CAST, SBDS, SMARCB1, INTS9,
PIK3R2, DUSP4, CENPS, S100A6, LARP7, PPP1CA, CAPZB, MRPL17, HSPA8, RILP, ZNF629, KHSRP, KIF7, TFDP1, PPP4R2, TRIB3, RBM17, SMARCD3, EPS15, GMIP, PARVB, ARHGEF5, SEC24A, LRP6, AAGAB,
DPM3, ACADSB, GLS, CCDC167, PGK1, CPE, HERC1, KCTD9, SSR3, FAM120C, MTRES1, CCAR1, FKRP, IKBIP, MYCBP2, PCDHB8, UTP20, TMEM126B, TANK, MTCO2P12, EME1, TBC1D20, UBL3, HMGXB3, SFT2D3,
PSMF1, UBAP1, PHF8, NDUFA7, ALG14, GTF3A, AP2M1, CDKL5, MYL9, MED9, TNNC2, WDR91, L1CAM, COL4A5, ZNF3, YBX1, RRM2, VMP1, RALA, CBX3, EPB41L1, ELL2, MCM4, TK1, HDAC2,
LPP, CD33, CDK17, APTX, PRKD2, SACK1D, NCK2, CRYBG1, CHCHD4, SMARCC1, ERLIN1, GPN2, MCUB, EVI5L, PUF60, DPP3, DSCC1, ERC1, MROH1, TMEM167B, HOMER3, SPC25, TOP2A, ITGA3, CLEC11A,
SRP14, RPP14, ALKBH3, CDC42SE1, SLC39A14, PPP1R3D, ZNF106, SPAG5, REV1, KLHL13, IKZF4, TSC22D4, ZNF280C, GPS1, HSPB8, BAG6, SS18L2, ZNF777, CEP20, NOL3, TMX4, HBS1L, ARPC3, CCNL2, DUS3L,
HAUS1, SMYD4, SLX4, TRIP11, PDPR, ENDOG, CLTC, EIF2S1, LRRC8D, CCND1, APOM, NEDD4, PPP2R5A, HPS4, SCEL, HLA-A, TTI2, SARM1, CCDC51, CENPV, RIPK1, PPP3CB, TUBB4B, ARPC1A, RNF34,
DHX32, SBNO1, RPIA, SEC14L1, CEP41, SMARCAD1, ADAT1, PDCD6IP, PGAM1, TMED8, NCOA2, CEBPG, NBN, POLE3, EIF4E2, XRCC5, SLC6A9, SMOC1, RAP1GAP2
